prothoracic tarsal segment 5
Drosophila melanogaster, FlyBase phenotype annotations (phenotypic class, or the anatomical structure affected)

Fifth tarsal segment of the prothoracic leg. Proximally it articulates with the tarsal segment 4, and distally it with the pretarsus.

Identifier: FBbt:00004674
Synonyms: T1 tarsal segment 5
Parent terms: is a prothoracic tarsal segment; is a tarsal segment 5

Genes whose perturbation gives this phenotype (3):
- sno (strawberry notch): sno<71e3> (heat sensitive) PMID:8287794; sno<7> PMID:8287794; sno<71e1> PMID:8287794
- bab1 (bric a brac 1): bab1<PR24> PMID:7910551; bab1<PR10> PMID:7910551
- ex (expanded): ex<e1> PMID:8269855
